KDM3B (lysine demethylase 3B) (part 1 of 2)
Homo sapiens, GTRD 20.06

Method: at least one ChIP-seq meta-cluster of the factor in the promoter, -1000 to +100 bp from the transcription start site

Bound genes (3855):
AAAS, AADAT, AAGAB, AAMDC, AAMP, AARS2, ABCA11P, ABCA15P, ABCA17P, ABCA3, ABCA4, ABCA5, ABCA7, ABCB9, ABCC10, ABCC12, ABCC3, ABCC5-AS1, ABHD12, ABHD14A, ABHD14A-ACY1, ABHD14B, ABHD18, ABHD2, ABLIM3,
ABR, ABRACL, ABTB2, AC003991.1, AC004054.1, AC004771.4, AC005256.1, AC005342.1, AC005523.1, AC005786.2, AC005906.2, AC007029.1, AC007601.2, AC007881.3, AC007922.1, AC008438.2, AC008572.1, AC008760.2, AC009088.3, AC009126.1, AC009133.2, AC009133.4, AC009137.1, AC009403.2, AC009509.2,
AC009720.1, AC009779.5, AC010319.3, AC010320.3, AC010327.5, AC010504.1, AC010761.5, AC010761.6, AC010883.1, AC011337.1, AC011374.1, AC011445.2, AC012313.7, AC012615.1, AC013565.3, AC015795.1, AC015813.1, AC016773.1, AC017104.3, AC018761.2, AC020910.5, AC020978.4, AC020978.5, AC022146.2, AC022706.1,
AC023509.3, AC024651.2, AC025165.5, AC025766.1, AC026803.2, AC034102.3, AC053503.5, AC064807.3, AC068418.1, AC068473.5, AC074032.1, AC074286.1, AC078883.2, AC079305.1, AC079305.3, AC079610.1, AC083843.2, AC083880.1, AC084018.1, AC084346.1, AC087289.5, AC087392.5, AC090826.2, AC090844.2, AC091062.1,
AC091212.1, AC092944.1, AC093503.1, AC093620.1, AC093904.1, AC096745.2, AC098934.4, AC099508.1, AC099524.1, AC100778.3, AC103564.1, AC104640.1, AC104695.4, AC105935.1, AC106874.1, AC108868.2, AC112236.2, AC114489.1, AC114803.1, AC118553.1, AC118754.2, AC120024.1, AC121761.2, AC123595.2, AC125613.1,
AC127522.1, AC129492.2, AC132872.3, AC134043.2, AC134312.6, AC134772.1, AC139149.1, AC145285.6, AC145423.2, AC234917.1, AC242426.2, AC242426.3, AC245014.3, AC254633.1, ACAA1, ACAP2, ACBD4, ACKR2, ACOX2, ACSM1, ACSS2, ACTB, ACTG1, ACTMAP, ACTN2,
ACTN4, ACTR6, ADAM11, ADAM15, ADAM22, ADAM9, ADAMTS17, ADAMTS7, ADAMTS7P4, ADAMTSL2, ADAT2, ADAT3, ADGRE2, ADGRE5, ADGRF3, ADGRL1-AS1, ADGRV1, ADHFE1, ADK, ADNP, ADO, ADPRHL1, ADPRS, ADRA2A, ADRA2C,
ADRM1, ADSS2, AF111167.1, AF129408.1, AF213884.3, AF233439.2, AFMID, AGAP2, AGAP3, AGO2, AGO4, AGPAT4, AHCYL1, AHCYL2, AHSA1, AHSA2P, AIDA, AIFM1, AIMP1, AIPL1, AJ003147.1, AJ003147.2, AJUBA, AKAP19, AKAP7,
AKR1D1, AL008635.1, AL009181.1, AL021578.1, AL021878.2, AL031665.2, AL034374.1, AL034428.1, AL034548.1, AL049796.1, AL109614.1, AL121890.5, AL121985.1, AL133396.2, AL137009.1, AL138760.1, AL138831.1, AL138899.1, AL139384.2, AL139412.1, AL161668.1, AL161756.1, AL161937.1, AL162311.3, AL162591.2,
AL162595.2, AL353708.1, AL353708.3, AL354813.1, AL355001.2, AL356488.2, AL356859.1, AL357127.1, AL359710.1, AL359711.2, AL360182.2, AL390066.1, AL391069.3, AL392046.1, AL442128.2, AL450344.3, AL513314.1, AL583722.2, AL590714.1, AL590867.1, AL591222.1, AL627171.1, AL645939.4, AL691482.3, AL731577.2,
ALAD, ALDH18A1, ALDH1A3, ALDOA, ALG1, ALG10, ALG10B, ALG2, ALG6, ALKBH2, ALKBH5, ALPL, ALS2, AMBRA1, AMPD3, ANAPC16, ANAPC2, ANAPC4, ANAPC5, ANAPC7, ANG, ANGEL1, ANGEL2, ANKMY1, ANKRD10,
ANKRD13A, ANKRD13C, ANKRD13C-DT, ANKRD17, ANKRD17-DT, ANKRD19P, ANKRD24, ANKRD27, ANKRD29, ANKRD36, ANKRD36B, ANKRD46, ANKRD50, ANKRD62, ANKRD9, ANKS6, ANKZF1, ANO8, ANTXR1, ANXA11, ANXA2, AOC2, AP000757.2, AP000781.1, AP001107.5,
AP001160.3, AP001267.1, AP001412.1, AP001972.4, AP003031.1, AP003068.1, AP003119.3, AP003419.2, AP005264.1, AP1G2, AP1S1, AP2M1, AP2S1, AP3D1, AP3M1, AP4B1, AP4E1, AP5M1, AP5S1, APAF1, APBA1, API5, APLP2, APOL2, AQR,
ARAP1, ARF4, ARF5, ARFGAP1, ARFGAP2, ARFGAP3, ARHGAP11A, ARHGAP11B-DT, ARHGAP18, ARHGAP27, ARHGAP4, ARHGAP40, ARHGDIA, ARHGEF17, ARHGEF17-AS1, ARHGEF2, ARHGEF26, ARHGEF3, ARHGEF37, ARHGEF7, ARID1B, ARID2, ARL1, ARL13B, ARL14EP,
ARL14EPL, ARL4A, ARL6IP1, ARL6IP5, ARMC1, ARMC12, ARMC6, ARMC7, ARMCX5, ARMCX5-GPRASP2, ARMH3, ARNT, ARPC3, ARRDC2, ARRDC3, ARRDC3-AS1, ARRDC4, ARSK, ARTN, ARV1, ASAH2B, ASB1, ASB15-AS1, ASB6, ASB7,
ASCC1, ASF1B, ASGR1, ASH2L, ASIC1, ASNSD1, ASPH, ASTILCS, ASXL2, ATAD2, ATAD3A, ATAT1, ATF6, ATF6-DT, ATF6B, ATF7-NPFF, ATF7IP2, ATG101, ATG13, ATG16L1, ATG2A, ATG9A, ATIC, ATL1, ATN1,
ATOH8, ATOSB, ATP10D, ATP13A1, ATP1B3, ATP2B1, ATP2B4, ATP5F1C, ATP5MC1, ATP5MC2, ATP5ME, ATP5MG, ATP5MJ, ATP5PD, ATP6V0A1, ATP6V0B, ATP6V0CP3, ATP6V0D1, ATP6V0D1-DT, ATP6V1D, ATP6V1G1, ATP6V1G2, ATP6V1G2-DDX39B, ATP7A, ATP8B1,
ATP8B1-AS1, ATP8B3, ATP8B4, ATPAF2, ATXN2L, ATXN7L3B, AURKA, AURKAIP1, AUTS2, AVPI1, B3GAT3, B4GALNT1, B4GALT7, B9D1, BABAM2, BACH2, BAG6, BANK1, BASP1, BATF2, BAZ2A, BBLN, BCAM, BCAN-AS2, BCAR3,
BCKDHA, BCL11B, BCL2L1, BCO2, BCRP2, BDH2, BECN1, BHLHE40, BIRC3, BIRC5, BIVM, BLCAP, BLOC1S1, BLOC1S3, BLOC1S4, BLZF1, BMF, BMS1, BNIP1, BNIP3L, BOD1, BPHL, BPNT1, BRD2, BRF2,
BRINP3, BRINP3-DT, BRMS1, BROX, BRWD1, BSCL2, BTBD3, BTC, BTN3A2, BTNL12P, BTRC, BUB1B, BUB3, BUD13, BUD13-DT, BUD31, BX323046.1, BYSL, C10orf88, C10orf90, C11orf24, C11orf52, C11orf58, C11orf65, C15orf61,
C18orf32, C18orf54, C19orf12, C19orf25, C19orf38, C19orf44, C19orf48P, C1orf105, C1orf210, C1orf220, C1QBP, C1QTNF1, C1QTNF2, C1QTNF6, C1R, C1RL, C1RL-AS1, C22orf46P, C2CD5, C3orf36, C4orf36, C5AR1, C5orf24, C5orf47, C6orf52,
C7orf25, C8orf44, C9orf40, C9orf43, C9orf72, CA11, CAB39L, CABIN1, CABP1, CACNA1A, CACNA2D4, CACTIN, CACYBP, CALB2, CALCOCO1, CALM1, CALM3, CALR, CALR3, CANT1, CANX, CAPN1, CAPN1-AS1, CAPRIN1, CARD8,
CARD8-AS1, CARF, CARMIL1, CARS2, CASC11, CASKIN2, CASP7, CASP8, CATSPERG, CBFA2T2, CBFA2T3, CBLL1, CBLN3, CBR4, CBX5, CBX6, CC2D2A, CCAR1, CCAR2, CCDC107, CCDC124, CCDC159, CCDC163, CCDC174, CCDC175,
CCDC186, CCDC192, CCDC194, CCDC32, CCDC39-AS1, CCDC51, CCDC59, CCDC6, CCDC78, CCDC83, CCDC85A, CCDC86, CCDC88A, CCDC88B, CCDC90B, CCM2, CCNB3, CCNC, CCND1, CCNE2, CCNG2, CCNI, CCNJL, CCNL2, CCNP,
CCT4, CCT6A, CCT8, CD164, CD274, CD300A, CD8A, CDAN1, CDC25A, CDC25C, CDC26, CDC37, CDC40, CDC42, CDC42EP4, CDC6, CDC73, CDCA2, CDCA3, CDH1, CDH15, CDH24, CDIPT, CDIPTOSP, CDK11A,
CDK12, CDK13, CDK16, CDK19, CDK20, CDK4, CDK5, CDK5RAP2, CDK5RAP3, CDK7, CDK8, CDKL3, CDKL4, CDKL5, CDKN1A, CDKN1C, CDKN2B, CDKN2C, CDKN2D, CDS2, CEACAM7, CEBPD, CELSR2, CENATAC, CENPE,
CENPL, CENPP, CENPQ, CENPT, CENPX, CEP120, CEP128, CEP135, CEP170B, CEP290, CEP350, CEP76, CEPT1, CFAP20, CFAP206, CFAP20DC-AS1, CFAP210, CFAP276, CFAP298, CFAP298-TCP10L, CFAP52, CFAP74, CFAP99, CFL1, CFLAR,
CGRRF1, CHAMP1, CHCHD10, CHD1, CHD1L, CHD2, CHD8, CHD9, CHEK1, CHIT1, CHMP1B, CHMP4B, CHP1, CHRNA7, CHROMR, CHST12, CIAO3, CIC, CIDECP1, CILK1, CIMIP5, CIPC, CIRBP, CITED2, CKAP2L,
CLASP1, CLASRP, CLBA1, CLCN2, CLDN14-AS1, CLDN7, CLEC16A, CLIC1, CLIC4, CLK3, CLK4, CLPB, CLPP, CLSTN1, CLU, CLUL1, CMTM3, CNBP, CNIH2, CNIH4, CNNM2, CNOT12, CNOT8, CNP, CNTN2,
CNTNAP2, COA1, COASY, COG3, COG4, COIL, COL12A1, COL1A1, COL7A1, COLGALT1, COMMD1, COMMD2, COMMD3, COMMD3-BMI1, COMTD1, COPA, COPE, COPS2, COPS4, COPS7A, COPS7B, COPZ1, COQ10A, COQ4, COQ6,
COQ8B, CORO6, COX10, COX10-DT, COX14, COX15, COX16, COX19, COX20, COX6CP7, COX7A2, COX7A2L, COXFA4, COXFA4L3, CPAMD8, CPE, CPEB2, CPEB2-DT, CPEB4, CPNE2, CPNE8, CPOX, CPPED1, CPSF4, CRABP2,
CRAMP1, CREB3, CREB3L2, CREBBP, CREBL2, CREM, CRHR1, CRKL, CROCCP2, CRTC2, CRY1, CRYBB2P1, CRYBG1, CRYGS, CRYL1, CSGALNACT2, CSGALNACT2-DT, CSHL1, CSNK1A1, CSNK1D, CSNK1G3, CSRNP2, CST6, CST9, CSTF1,
CSTF2T, CTBP1-DT, CTDP1, CTSB, CTSC, CTU2, CUEDC1, CUEDC2, CUL2, CUL3, CUL4A, CUL5, CUTC, CXCL16, CXXC1, CYB561, CYB561D2, CYB5A, CYB5D2, CYC1, CYP4V2, CYP51A1, CYP51A1-AS1, CYREN, CYSRT1,
CYTH2, DAAM1, DAB1, DAB2, DACT3, DACT3-AS1, DALRD3, DAPK3, DARS2, DAZAP1, DBF4, DCAF1, DCAF13, DCAF17, DCBLD2, DCLK3, DCLRE1B, DCP1A, DCP1B, DCPH1, DCTN1, DCTN5, DCUN1D4, DCUN1D5, DCXR,
DCXR-DT, DDA1, DDAH2, DDIT3, DDIT4-AS1, DDX18, DDX19A, DDX19A-DT, DDX21, DDX23, DDX31, DDX39B, DDX39B-AS1, DDX3P2, DDX41, DDX49, DDX55, DDX60L, DEAF1, DECR1, DEDD, DEF6, DEFB121, DENND4A, DENR,
DERL2, DGCR8, DGKA, DHDDS, DHFR2, DHPS, DHRS13, DHRS3, DHRS4-AS1, DHRS4L2, DHX15, DHX16, DHX29, DHX34, DHX38, DHX8, DIAPH1, DIAPH1-AS1, DIP2A, DIP2B, DIRC3, DIS3, DIXDC1, DKKL1, DLEU2,
DLG3, DLGAP4, DMAC2L, DMAP1, DMKN, DMXL2, DNAAF10, DNAAF11, DNAAF19, DNAAF3, DNAAF9, DNAH2, DNAH7, DNAI1, DNAJB1, DNAJB11, DNAJB12, DNAJB2, DNAJB4, DNAJC19, DNAJC2, DNAJC25, DNAJC25-GNG10, DNAJC28, DNAJC7,
DNAJC8, DNASE2, DNER, DNHD1, DNM2, DNTTIP2, DOC2A, DOP1A, DPCD, DPH1, DPH6, DPH6-DT, DPP8, DPYSL2, DPYSL3, DRAM2, DRC12, DRC9, DRG2, DSCAML1, DTWD1, DTWD2, DTX4, DUSP10, DUSP13B,
DUSP2, DUSP23, DUSP7, DXO, DYNC2H1, DYNC2I1, DYNC2I2, DYNC2LI1, DYRK2, DZANK1, E2F6, E4F1, EARS2, EBAG9, ECD, ECE1, ECI1, EEF1A1, EEF1D, EEF2, EFHD1, EFNA3, EFNA4, EFNA4-EFNA3, EFTUD2,
EGLN3, EHD1, EHD2, EID2, EID2B, EIF1, EIF2B3, EIF2B4, EIF2S1, EIF2S3, EIF3A, EIF3E, EIF3F, EIF3H, EIF3K, EIF4A2, EIF4A3, EIF4B, EIF4E, EIF4ENIF1, EIF4H, EIF5A2, ELAC2, ELAPOR1, ELF1,
ELF3, ELL, ELL3, ELMO3, ELOC, ELOF1, ELOVL5, ELP2, EMC1, EMC10, EMC4, EMC9, EML2, ENGASE, ENKUR, ENPP3, ENSG00000111850, ENSG00000116957, ENSG00000119812, ENSG00000120709, ENSG00000139323, ENSG00000140650, ENSG00000142539, ENSG00000145075, ENSG00000145391,
ENSG00000145979, ENSG00000158169, ENSG00000159239, ENSG00000162840, ENSG00000163156, ENSG00000164053, ENSG00000171570, ENSG00000174840, ENSG00000176124, ENSG00000176700, ENSG00000177418, ENSG00000182621, ENSG00000183674, ENSG00000185168, ENSG00000186301, ENSG00000186854, ENSG00000188185, ENSG00000188365, ENSG00000196295, ENSG00000197536, ENSG00000197943, ENSG00000203321, ENSG00000205464, ENSG00000205534, ENSG00000205622,
ENSG00000206828, ENSG00000213160, ENSG00000213228, ENSG00000214106, ENSG00000214369, ENSG00000215154, ENSG00000215878, ENSG00000216519, ENSG00000216523, ENSG00000216621, ENSG00000220347, ENSG00000220412, ENSG00000223503, ENSG00000223669, ENSG00000223768, ENSG00000224032, ENSG00000224086, ENSG00000224311, ENSG00000224321, ENSG00000224358, ENSG00000224647, ENSG00000224897, ENSG00000225138, ENSG00000225336, ENSG00000225506,
ENSG00000225511, ENSG00000225914, ENSG00000225969, ENSG00000225975, ENSG00000226239, ENSG00000226840, ENSG00000226912, ENSG00000226954, ENSG00000227008, ENSG00000227492, ENSG00000227775, ENSG00000227790, ENSG00000228144, ENSG00000228288, ENSG00000228293, ENSG00000228432, ENSG00000228624, ENSG00000228782, ENSG00000228903, ENSG00000228917, ENSG00000229167, ENSG00000229204, ENSG00000229291, ENSG00000229388, ENSG00000229473,
ENSG00000229498, ENSG00000229862, ENSG00000229947, ENSG00000230124, ENSG00000230294, ENSG00000230438, ENSG00000230515, ENSG00000230530, ENSG00000230731, ENSG00000230866, ENSG00000231547, ENSG00000231991, ENSG00000232202, ENSG00000232298, ENSG00000232788, ENSG00000232909, ENSG00000233352, ENSG00000233396, ENSG00000233547, ENSG00000233720, ENSG00000233825, ENSG00000233975, ENSG00000234233, ENSG00000234509, ENSG00000234678,
ENSG00000234784, ENSG00000235910, ENSG00000236307, ENSG00000236352, ENSG00000236677, ENSG00000237054, ENSG00000237126, ENSG00000237166, ENSG00000237193, ENSG00000237298, ENSG00000237453, ENSG00000237557, ENSG00000237879, ENSG00000237945, ENSG00000238045, ENSG00000238166, ENSG00000238290, ENSG00000239544, ENSG00000239899, ENSG00000240790, ENSG00000241146, ENSG00000243024, ENSG00000244573, ENSG00000244619, ENSG00000245322,
ENSG00000245330, ENSG00000245526, ENSG00000245552, ENSG00000245694, ENSG00000246560, ENSG00000247199, ENSG00000247570, ENSG00000248161, ENSG00000248275, ENSG00000248503, ENSG00000248821, ENSG00000248846, ENSG00000248925, ENSG00000248993, ENSG00000249216, ENSG00000249540, ENSG00000249898, ENSG00000250195, ENSG00000250264, ENSG00000250770, ENSG00000251131, ENSG00000251151, ENSG00000251161, ENSG00000251357, ENSG00000251445,
ENSG00000251516, ENSG00000252211, ENSG00000253445, ENSG00000253552, ENSG00000253603, ENSG00000253633, ENSG00000253771, ENSG00000254027, ENSG00000254363, ENSG00000254699, ENSG00000254732, ENSG00000254791, ENSG00000255054, ENSG00000255104, ENSG00000255139, ENSG00000255234, ENSG00000255292, ENSG00000255568, ENSG00000255641, ENSG00000255790, ENSG00000256028, ENSG00000256164, ENSG00000256206, ENSG00000256594, ENSG00000256646,
ENSG00000256950, ENSG00000256966, ENSG00000257052, ENSG00000257489, ENSG00000257767, ENSG00000258230, ENSG00000258285, ENSG00000258311, ENSG00000258325, ENSG00000258457, ENSG00000258623, ENSG00000258665, ENSG00000258728, ENSG00000258748, ENSG00000258941, ENSG00000258957, ENSG00000258999, ENSG00000259054, ENSG00000259088, ENSG00000259132, ENSG00000259164, ENSG00000259251, ENSG00000259288, ENSG00000259372, ENSG00000259467,
ENSG00000259522, ENSG00000259564, ENSG00000259943, ENSG00000260018, ENSG00000260173, ENSG00000260209, ENSG00000260233, ENSG00000260249, ENSG00000260342, ENSG00000260420, ENSG00000260430, ENSG00000260443, ENSG00000260498, ENSG00000260572, ENSG00000260702, ENSG00000260860, ENSG00000260927, ENSG00000261071, ENSG00000261242, ENSG00000261437, ENSG00000261717, ENSG00000261884, ENSG00000261886, ENSG00000262001, ENSG00000262302,
ENSG00000262633, ENSG00000262691, ENSG00000262728, ENSG00000262879, ENSG00000263809, ENSG00000263884, ENSG00000263917, ENSG00000264289, ENSG00000264488, ENSG00000265257, ENSG00000266904, ENSG00000266913, ENSG00000266955, ENSG00000267001, ENSG00000267046, ENSG00000267110, ENSG00000267121, ENSG00000267140, ENSG00000267228, ENSG00000267261, ENSG00000267278, ENSG00000267280, ENSG00000267375, ENSG00000267395, ENSG00000267422,
ENSG00000267676, ENSG00000267760, ENSG00000267986, ENSG00000268133, ENSG00000268173, ENSG00000268186, ENSG00000268230, ENSG00000268400, ENSG00000268744, ENSG00000268784, ENSG00000268870, ENSG00000269139, ENSG00000269388, ENSG00000269516, ENSG00000269859, ENSG00000270024, ENSG00000270982, ENSG00000271099, ENSG00000271119, ENSG00000271361, ENSG00000271443, ENSG00000271495, ENSG00000271538, ENSG00000271784, ENSG00000271991,
ENSG00000272146, ENSG00000272259, ENSG00000272273, ENSG00000272282, ENSG00000272677, ENSG00000272762, ENSG00000273015, ENSG00000273049, ENSG00000273345, ENSG00000273674, ENSG00000273734, ENSG00000274322, ENSG00000274798, ENSG00000275294, ENSG00000275386, ENSG00000275645, ENSG00000275646, ENSG00000276089, ENSG00000276805, ENSG00000277112, ENSG00000278013, ENSG00000278050, ENSG00000278144, ENSG00000278901, ENSG00000278928,
ENSG00000278952, ENSG00000279035, ENSG00000279066, ENSG00000279086, ENSG00000279122, ENSG00000279259, ENSG00000279306, ENSG00000279320, ENSG00000279329, ENSG00000279422, ENSG00000279613, ENSG00000279673, ENSG00000279708, ENSG00000279742, ENSG00000279753, ENSG00000279799, ENSG00000279809, ENSG00000279886, ENSG00000279901, ENSG00000279988, ENSG00000280265, ENSG00000280303, ENSG00000280320, ENSG00000280426, ENSG00000280571,
ENSG00000280607, ENSG00000280671, ENSG00000280893, ENSG00000281010, ENSG00000281126, ENSG00000281311, ENSG00000282827, ENSG00000282988, ENSG00000283142, ENSG00000283263, ENSG00000283299, ENSG00000283515, ENTREP2, ENY2, EPB41L4B, EPC1, EPC1-AS1, EPC2, EPCIP-AS1, EPG5, EPHB1, EPHB3, EPHB6, EPHX1, EPM2AIP1,
EPRS1, EPS8, ERBB3, ERCC1, ERCC5, ERG28, ERI2, ERMN, ERRFI1, ERVMER34-1, ESPL1, ESR2, ESRP1, ESRP2, ESRRA, ESYT1, ETFBKMT, EVI5L, EXD1, EXD2, EXOC2, EXOC4, EXOC5, EXOC6, EXOC6B,
EXOSC2, EXOSC3, EXOSC5, EXOSC6, EXPH5, EZR, F12, F5, FA2H, FAAP20, FAAP24, FADS1, FAF1, FAHD1, FAM111A, FAM111A-DT, FAM117A, FAM117B, FAM149B1, FAM151B-DT, FAM168B, FAM187A, FAM193A, FAM219A, FAM220A,
FAM227B, FAM228B, FAM66B, FAM81A, FAM89B, FAN1, FANCA, FANCD2, FANCI, FAR1, FAR2-AS1, FARP1, FARS2, FASN, FASTKD5, FBXL17, FBXL19, FBXO21, FBXO31, FBXO34, FBXO34-AS1, FBXO36, FBXO38, FBXW11, FBXW7,
FCGRT, FCHSD2, FCSK, FECH, FEM1A, FERMT1, FERRY3, FGD6, FGF18, FGF19, FGF7, FGF8, FGF9, FGGY, FHAD1, FHIP1A, FHIP1A-DT, FHIP1B, FIBCD1, FIRRE, FIRRM, FITM2, FIZ1, FKBP1A, FKBPL,
FKRP, FLG-AS1, FLII, FLJ33534, FLJ38576, FLOT1, FLT3LG, FLVCR2, FLYWCH1, FMC1, FMC1-LUC7L2, FMNL1, FMNL3, FMO4, FN1, FNDC3B, FNDC5, FOS, FOSL2, FOXA1, FOXD1, FOXJ3, FOXK2, FOXN2, FOXP2,
FOXQ1, FRG1BP, FRG1HP, FRMD6, FTCD, FTO, FTSJ3, FUBP1, FUZ, FXYD6, FXYD6-FXYD2, FZD3, FZR1, G3BP1, G6PD, GAB1, GABARAP, GABARAPL2, GAD1, GADD45G, GALE, GALK1, GALK2, GALM, GALNT12,
GALT, GAN, GAPDH, GARIN5A, GARNL3, GAS7, GASK1B, GASK1B-AS1, GATA2, GATA6-AS1, GATAD1, GATB, GATC, GBA1, GCAT, GCDH, GCFC2, GCLM, GDF15, GDF9, GFI1B, GFM1, GFM2, GFUS, GGA1,
GGA3, GGCX, GH1, GHRHR, GID4, GIN1, GINS3, GINS4, GIPC1, GIPC2, GIRGL, GLI1, GLIPR1L1, GLMN, GLMP, GLRX5, GLS, GLT8D1, GLT8D2, GLUL, GLYATL1-AS1, GMEB2, GMIP, GMPPA, GNA14-AS1,
GNAI3, GNAL, GNAS, GNAT1, GNB1, GNB1-DT, GNE, GNL2, GNL3, GOLGA3, GOLGA5, GOLGB1, GOLPH3L, GON4L, GON7, GORAB, GORAB-AS1, GORASP1, GORASP2, GOSR2, GOT1, GOT1-DT, GPAM, GPAT3, GPD1L,
GPHN, GPI, GPNMB, GPR107, GPR137, GPR156, GPR162, GPR3, GPR39, GPRC5A, GPRC5B, GPRC5C, GPX8, GRHL2, GRHL2-DT, GRHL3, GRIK4, GRIN2A, GRIN2B, GRK6, GSAP, GSE1, GSK3A, GSKIP, GSN,
GSPT1, GSTCD, GSTO2, GTF2H4, GTF2I, GTF3C3, GTF3C5, GTPBP3, GTPBP8, GVQW3, GYS1, H1-4, H2AC11, H2AC12, H2AC13, H2AC15, H2AC17, H2AC20, H2AC21, H2AC25, H2AC4, H2AC6, H2AC7, H2AX, H2AZ2,
H2AZ2-DT, H2BC11, H2BC12, H2BC13, H2BC15, H2BC17, H2BC18, H2BC21, H2BC26, H2BC4, H2BC5, H2BC7, H3C12, H3P9, H4C11, H4C12, H4C16, H4C2, H4C3, H4C4, H4C5, H4C8, HACD1, HACE1, HADHA,
HADHB, HAGH, HAGHL, HARBI1, HARS1, HARS2, HAX1, HBP1, HCFC2, HCG27, HDAC10, HDAC2, HDGF, HEATR5A, HEATR5A-DT, HEBP2, HEIH, HELB, HEMK1, HERC3, HERC5, HERC6, HES2, HHAT, HIBCH
